Pathway: Promethazine H1-Antihistamine Action
Species: Homo sapiens
Database: PathWhiz, Enrichment Map gene sets
Identifier: PW060150

Genes (8):
GNAQ, GNB1, GNG2, HRH1, ITPR1, NFKB1, PLCB1, PRKCB
